negative regulation of cell fate specification (GO:0009996)
Danio rerio, FishEnrichr library GO Biological Process 2018

Set type: genes annotated to a Gene Ontology biological process

Genes (10):
- bmp2b (bone morphogenetic protein 2b)
- bmp4 (bone morphogenetic protein 4)
- bmp7a (bone morphogenetic protein 7a)
- fgf17 (fibroblast growth factor 17)
- fgf24 (fibroblast growth factor 24)
- fgf8a (fibroblast growth factor 8a)
- fgfr1a (fibroblast growth factor receptor 1a)
- klf2a (KLF transcription factor 2a)
- klf2b (KLF transcription factor 2b)
- nog1 (noggin 1)
